Organism: Homo sapiens
Source: miEAA, NPInter mature

microRNAs (11):
- hsa-miR-744-3p
- hsa-miR-103a-2-5p
- hsa-miR-199a-3p
- hsa-miR-33b-3p
- hsa-miR-513c-5p
- hsa-miR-515-3p
- hsa-miR-302c-3p
- hsa-miR-3130-3p
- hsa-miR-514b-3p
- hsa-miR-199b-3p
- hsa-miR-922

microRNA set: RHEB
